ectodermal digestive tract morphogenesis (GO:0048567)
Caenorhabditis elegans, WormEnrichr library GO Biological Process AutoRIF Predicted zscore

Set type: genes predicted for the term from their co-expression with genes already linked to it

Genes (200):
afd-1, arrd-25, arrd-4, atf-6, B0250.12, bath-38, bath-9, baz-2, bed-2, bet-2, C05D9.7, C05E11.3, C06A6.2, C08F1.10, C08F1.11, C16H3.3, C17H11.6, C40A11.4, C40A11.6, C56E6.2, cdc-14, cdc-25.2, ced-11, ceh-20, ceh-27,
ceh-6, cey-1, cfz-2, chd-3, chd-7, clec-196, clec-266, cnd-1, cnt-2, coh-1, cpg-24, cst-1, cwn-1, cwn-2, daf-19, ddr-2, dgn-1, dlg-1, dmd-5, dpy-27, dsh-1, dsl-3, dyf-7, ebax-1, EEED8.15,
EEED8.2, efn-4, epc-1, epg-7, epn-1, ergi-1, eya-1, F07H5.13, F09C8.2, F11D5.1, F13C5.2, F13E6.1, F14B4.1, F20C5.6, F33E2.5, F35D2.3, F38B6.6, F46E10.2, F46H5.4, F47G4.4, F48E3.6, F48F7.6, F52G3.1, F53B3.5, F53G2.1,
F57A8.1, F57G12.1, F58H1.5, F59C12.3, faxc-1, fbxc-40, fbxc-51, flcn-1, ftt-2, gei-4, gldi-4, grdn-1, H28G03.2, ham-1, hil-2, hil-3, his-24, hlb-1, hlh-14, hmg-1.2, hmg-11, hpk-1, ifa-3, ife-4, igcm-3,
igcm-4, ina-1, inso-1, inx-3, irx-1, jmjd-3.1, K01A2.3, K04B12.2, K09F5.6, kal-1, lbp-1, ldb-1, lect-2, let-526, let-60, lgl-1, lin-17, lin-39, lin-66, lron-11, M01B2.10, M03D4.4, mab-20, madd-2, magu-2,
mec-8, mig-10, mig-13, mig-15, mig-2, miz-1, mls-2, mnp-1, ncam-1, ncx-3, nhr-25, nhr-46, nlr-1, nra-3, nsy-1, nsy-4, pat-9, pha-4, pkn-1, pmk-1, pmk-3, pptr-1, pqn-53, pros-1, ptp-3,
pxd-1, R02D5.1, R03H10.2, rabr-1, sax-3, scd-1, sdn-1, selt-1.1, set-19, sfrp-1, skr-21, somi-1, spc-1, spig-12, sptf-1, sto-1, sup-12, sup-37, syd-2, syd-9, syg-2, T09B4.5, T24B8.3, T25D10.4, T26C12.3,
T28F4.1, tbx-2, tlp-1, toca-1, tsp-17, ttyh-1, unc-115, unc-120, unc-130, unc-62, unc-84, vab-23, vab-3, W03G11.4, W04A8.4, Y119C1B.10, Y17G9B.2, Y55D5A.1, Y65A5A.1, zag-1, zfp-1, ZK287.1, ZK484.3, ZK512.1, ztf-6
